microRNA set: chaperone-mediated protein folding (GO:0061077)
Species: Mus musculus
Database: miEAA, GO Annotations indirect mature

microRNAs (18):
mmu-miR-15a-5p, mmu-miR-329-3p, mmu-miR-466i-3p, mmu-miR-136-5p, mmu-miR-466m-3p, mmu-miR-297a-5p, mmu-miR-694, mmu-miR-466o-3p, mmu-miR-324-3p, mmu-miR-362-5p, mmu-miR-128-3p, mmu-miR-190a-5p, mmu-miR-155-3p, mmu-miR-466f-3p, mmu-miR-7b-5p, mmu-miR-301b-3p, mmu-miR-320-3p, mmu-miR-362-3p
